# ZNF771 (zinc finger protein 771)

Organism: Homo sapiens
Source: ChEA3 tissue library, liver
Content: genes co-expressed with the factor in samples of this tissue

Co-expressed genes (300):
SCAND1, ATP5F1D, AURKAIP1, NDUFB7, NDUFB10, YIF1A, TSR3, NDUFS8, MRPL41, ANTKMT, REX1BD, ALKBH7, ZNF428, THAP7, MCRIP2, MRPL12, FAM174C, MOSPD3, FKBP2, ECI1, DNPH1, MZT2B, UQCC3, NUDT8, NDUFAF8,
MRPS26, NME3, GADD45GIP1, CUTA, TPGS1, TAF6L, MRPL38, TMEM223, WDR18, RPP21, BOLA1, MALSU1, CLPP, PSMG4, MRPS34, NDUFA11, PRAP1, MRPL55, ENDOG, PHLDB3, ANKRD39, PIN1, PEX16, MACROD1, COX5B,
PAM16, MRPL4, LIME1, BLOC1S1, MPG, MRPS24, METTL26, MRM1, ABHD14A, SGF29, MICOS13, BAD, MRPL2, NDUFS6, GPX4, TMUB1, MZT2A, ZNF575, SLC33A2, USE1, FAAP20, C19orf73, SDHAF1, OXLD1, DGCR6L,
POLR2L, NDUFA2, PPP1R16A, CCDC107, ZNHIT1, TRAPPC5, FBXL15, CISD3, TRAPPC6A, SPATA2L, KLHDC9, SLX9, SNRNP25, ADCK5, CHCHD5, SURF2, C1orf35, KRTCAP2, ELOB, ATP5MC1, PDF, PTRH1, TIMM13, NDUFAB1, MRPL57,
MRPL34, C1orf53, POLR2I, NTHL1, POLR2F, COX6A1, DOHH, JOSD2, DDT, ECSIT, SAC3D1, RPP25L, IZUMO4, NDUFA7, SPSB3, C19orf53, TMEM160, NUBP2, PMVK, FAU, PPP4C, ANKRD16, STX10, HDDC3, SELENOH,
LMF1, MRPL20, FDX2, MRPS18A, CCDC124, NDUFV1, ZNF837, MRPS11, MRPL11, SIVA1, MRPL28, TMEM161A, METRN, SLX1A, OCEL1, MED29, NDUFA3, NDUFA13, ZMAT5, DDRGK1, ANAPC11, CHLSN, UFSP1, FAM53A, C11orf98,
STUB1, E4F1, MAD1L1, HINT2, MED19, NAA38, LSM7, COA3, UQCRQ, TUSC2, BCL7C, EIF4EBP3, CIAO2B, SLC25A10, PGLS, CHST13, RAB40C, R3HCC1, STRA13, CBR1, NAPRT, ATPAF2, ACOT8, DPM3, COX6A2,
MRPL24, POP7, MSRB2, TM7SF2, DNAJC4, EXOSC4, POLR2E, PEX39, TIMM10, ZFPL1, POLR2J, TRPT1, GPS1, GALK1, GNPTG, MRPL43, SF3B5, NDUFS3, PFDN2, NCBP2AS2, NUDT22, FAM50B, CH507-152C13.3, MIIP, TSTD1,
CCS, ERI3, HSPBP1, ZNHIT2, PYCR3, HSD17B10, MRPL40, PTRHD1, COA4, FUOM, MAP1LC3A, THOP1, NMRAL1, UQCC4, GCAT, MPLKIP, JTB, NFKBIL1, DCXR, MRPL52, PMF1, MCAT, COMMD5, TBL3, SDR39U1,
DNAJC30, AIMP2, MTG1, BRMS1, UQCC5, HSD17B8, CLDND2, BCS1L, MRPL23, TXN2, UQCR11, CDPF1, CDK2AP2, COX8A, MRPL27, COPRS, YJU2B, TRMT61A, ROMO1, HAX1, DECR2, B3GAT3, LAGE3, RFNG, PDCD5,
DUS3L, CNPY2, AIP, IMP4, DNAJC17, UBXN1, ETFB, C6orf136, IDH3B, TMEM134, CHMP2A, ANKRD54, CAMK1, EDF1, THEM6, UBL7, ZNF524, TSSC4, THAP4, AC007325.4, SPR, CCDC12, METTL27, NT5C, ENKD1,
EMC6, TMEM205, LIN7B, STARD10, PPFIA3, BCAT2, MRPS17, PRADC1, C8orf82, PSMD4, GTPBP6, NOXA1, RBM42, COQ4, COMTD1, CCDC85B, FAM3A, MRPL21, PQBP1, RPUSD2, UCN, SEC61B, TMEM143, QTRT1, BAIAP3
